alpha,alpha-trehalase activity
Saccharomyces cerevisiae S288C, Gene Ontology annotations

Catalysis of the reaction: alpha,alpha-trehalose + H2O = 2 D-glucose.

Identifier: GO:0004555
Parent terms: is a trehalase activity
Aspect: molecular function
Evidence codes: EXP inferred from experiment; IBA biological aspect of ancestor; IDA direct assay; IEA electronic annotation; IMP mutant phenotype; RCA reviewed computational analysis; TAS traceable author statement

Genes annotated directly (3):
- ATH1 (alpha,alpha-trehalase ATH1): enables, IMP (part of carbon utilization) PMID:19703229; IMP PMID:7502577; IDA PMID:8764988; IEA; 2 more
- NTH1 (alpha,alpha-trehalase NTH1): enables, EXP PMID:22320399; IDA PMID:29087344; IMP PMID:8444853; TAS PMID:9308367; 3 more
- NTH2 (alpha,alpha-trehalase NTH2): enables, IMP PMID:18065618; IEA; IBA
